Gene list: COVID19-Orf8 protein host PPI from Krogan
Species: Homo sapiens
Database: Enrichr library COVID-19 Related Gene Sets 2021
Set type: gene sets from coronavirus studies: infection signatures, host interactors and screen hits
Resource: https://maayanlab.cloud/covid19/

Genes (47):
OS9, LOX, ADAMTS1, ITGB1, PLEKHF2, EMC1, DNMT1, GGH, UGGT2, PLAT, ERO1B, CHPF, SIL1, POGLUT2, SDF2, SMOC1, CISD3, COL6A1, MFGE8, FOXRED2, FKBP10, POGLUT3, TOR1A, HS6ST2, ADAM9,
EDEM3, PLOD2, PUSL1, POFUT1, FBXL12, NPC2, PLD3, IL17RA, NPTX1, NEU1, STC2, ERLEC1, GDF15, TM2D3, PCSK6, FKBP7, NGLY1, PVR, INHBE, ERP44, CHPF2, HYOU1
